# lethal congenital contracture syndrome 10

Organism: Drosophila melanogaster
Source: Alliance of Genome Resources disease annotations
Evidence codes: IEA electronic annotation

A lethal congenital contracture syndrome characterized by fetal akinesia, multiple contractures, shortening of upper and lower limbs, and narrow chest and thorax that has material basis in homozygous mutation in the NEK9 gene on chromosome 14q24.

Associated genes (1):
- niki (nimA-like kinase): implicated via orthology, IEA based on NEK9 (Hsa)

Identifier: DOID:0061266
Synonyms: LCCS10; NEK9-RELATED LETHAL SKELETAL DYSPLASIA
Parent terms: is a lethal congenital contracture syndrome
